GO term: beta-catenin-TCF complex
Species: Bos taurus
Database: Gene Ontology annotations
Description: A protein complex that contains beta-catenin and a member of the T-cell factor (TCF)/lymphoid enhancer binding factor (LEF) family of transcription factors.
Identifier: GO:1990907
Parent terms: is a RNA polymerase II transcription regulator complex
Child terms with annotated genes: beta-catenin-TCF7L2 complex (1)
Aspect: cellular component
Evidence codes: IBA biological aspect of ancestor; IEA electronic annotation

Genes annotated directly (7):
- BCL9 (BCL9 transcription coactivator): part of, IBA; IEA
- BCL9L (BCL9 like): part of, IBA
- LDB1 (LIM domain binding 1): part of, IEA
- LEF1 (lymphoid enhancer binding factor 1): part of, IBA; IEA
- TCF7 (transcription factor 7): part of, IBA
- TCF7L1 (transcription factor 7 like 1): part of, IBA
- TLE3 (TLE family member 3, transcriptional corepressor): part of, IEA

Further genes annotated to more specific terms (1):
- CTNNB1 (catenin beta 1)
